Set: Selenium metabolism Selenoproteins WP1358
Species: Danio rerio
Database: FishEnrichr library WikiPathways 2018
Set type: genes taking part in a curated pathway

Genes (31):
dio1, dio2, eefsec, fabp1a, fosab, gpx3, gpx4a, jun, msrb1a, nfe2l2a, rela, rpl30, sars1, sars2, scly, selenbp1, selenof, selenoh, selenoi, selenok, selenom, selenoo1, selenop, selenos, selenow1,
sephs1, sepsecs, sp1, sp3a, trnau1apb, txnrd3
